Organism: Homo sapiens
Source: miEAA, GO Annotations mature

microRNAs (1):
hsa-miR-92a-3p

microRNA set: positive regulation of leukocyte adhesion to arterial endothelial cell (GO:1904999)
